# beta-alanine transmembrane transporter activity

Organism: Canis lupus familiaris
Source: Gene Ontology annotations
Aspect: molecular function
Evidence codes: IBA biological aspect of ancestor; IEA electronic annotation

Enables the transfer of beta-alanine from one side of a membrane to the other. Beta-alanine is 3-aminopropanoic acid.

Genes annotated directly (2):
- SLC6A14 (solute carrier family 6 member 14): enables, IBA; IEA
- SLC6A6 (solute carrier family 6 member 6): enables, IEA

Identifier: GO:0001761
Parent terms: is a neutral L-amino acid transmembrane transporter activity; is a carboxylic acid transmembrane transporter activity
